Organism: Homo sapiens
Source: Probes & Drugs

Targets (18):
- RORC (RAR related orphan receptor C): biochemical pActivity 4.5
- ST6GAL1 (ST6 beta-galactoside alpha-2,6-sialyltransferase 1): biochemical pActivity 5.12
- CYP2C19 (cytochrome P450 family 2 subfamily C member 19): biochemical pActivity 4.6
- RECQL (RecQ like helicase): biochemical pActivity 5.65
- CDK2 (cyclin dependent kinase 2): biochemical pActivity 5.4
- HSD17B10 (hydroxysteroid 17-beta dehydrogenase 10): biochemical pActivity 6.9
- CYP2D6 (cytochrome P450 family 2 subfamily D member 6 (gene/pseudogene)): biochemical pActivity 4.5
- ALOX12 (arachidonate 12-lipoxygenase, 12S type): biochemical pActivity 4.6
- ALOX15 (arachidonate 15-lipoxygenase): biochemical pActivity 5.7
- MAPK1 (mitogen-activated protein kinase 1): biochemical pActivity 4.6
- KDM4E (lysine demethylase 4E): biochemical pActivity 5.0
- MEN1 (menin 1): biochemical pActivity 4.5
- KMT2A (lysine methyltransferase 2A): biochemical pActivity 4.5
- CYP3A4 (cytochrome P450 family 3 subfamily A member 4): biochemical pActivity 4.5
- CYP2C9 (cytochrome P450 family 2 subfamily C member 9): biochemical pActivity 4.5
- TP53 (tumor protein p53): biochemical pActivity 4.7
- FFP: biochemical pActivity 4.3
- MAPT (microtubule associated protein tau): biochemical pActivity 4.78

Compound: DiOHF
